cell junction
Rattus norvegicus, Gene Ontology annotations

A cellular component that forms a specialized region of connection between two or more cells, or between a cell and the extracellular matrix, or between two membrane-bound components of a cell, such as flagella.

Identifier: GO:0030054
Parent terms: is a cellular anatomical structure
Child terms with annotated genes: synapse (2104); anchoring junction (739)
Aspect: cellular component
Further genes annotated only to more specific terms: 2468
Evidence codes: IBA biological aspect of ancestor; IDA direct assay; IEA electronic annotation; ISO sequence orthology; ISS sequence or structural similarity; TAS traceable author statement

Genes annotated directly (20):
- Rap1a (RAP1A, member of RAS oncogene family): located in, ISS; IEA; ISO
- Cdh1 (cadherin 1): located in, ISS; IEA; ISO
- Ceacam1 (CEA cell adhesion molecule 1): located in, IDA PMID:19948503; ISO
- Tbc1d2 (TBC1 domain family, member 2): located in, ISS; IEA; ISO
- Sptb (spectrin, beta, erythrocytic): is active in, IBA | located in, IEA
- Cdk5 (cyclin-dependent kinase 5): located in, TAS PMID:12084709
- Arhgap21 (Rho GTPase activating protein 21): is active in, IBA | located in, IEA; ISO
- P2rx6 (purinergic receptor P2X 6): is active in, IBA | located in, IEA; ISO
- Cldn1 (claudin 1): located in, ISO | part of, IEA
- Kdf1 (keratinocyte differentiation factor 1): is active in, IBA | located in, ISS; IEA; ISO
- Gjb2 (gap junction protein, beta 2): located in, IDA PMID:8770903
- Dnm2 (dynamin 2): located in, IDA PMID:21210813
- Fer (FER tyrosine kinase): colocalizes with, ISS; IEA | located in, ISO
- Tenm2 (teneurin transmembrane protein 2): located in, ISS; IEA
- Pkp2 (plakophilin 2): located in, IDA PMID:26858265; ISO
- Actn1 (actinin, alpha 1): is active in, IBA | located in, IDA PMID:21210813
- Ptprr (protein tyrosine phosphatase, receptor type, R): is active in, IBA | located in, ISO
- Cttn (cortactin): located in, IDA PMID:21210813
- Testin (testin gene): located in, IDA PMID:7711203
- Sptbn1 (spectrin, beta, non-erythrocytic 1): is active in, IBA | located in, IEA

Genes annotated directly: located in, IEA (24):
- Nrxn3 (neurexin 3)
- Cdc42se1 (CDC42 small effector 1)
- Cntnap1 (contactin associated protein 1)
- Psd4 (pleckstrin and Sec7 domain containing 4)
- Bmpr2 (bone morphogenetic protein receptor type 2)
- Adgrb1 (adhesion G protein-coupled receptor B1)
- Apc (APC regulator of WNT signaling pathway)
- Nrxn1 (neurexin 1)
- Cntnap2 (contactin associated protein 2)
- Psd3 (pleckstrin and Sec7 domain containing 3)
- Xirp1 (xin actin-binding repeat containing 1)
- Palld (palladin, cytoskeletal associated protein)
- Add1 (adducin 1)
- Psd (pleckstrin and Sec7 domain containing)
- Clmp (CXADR like cell adhesion molecule)
- Xirp2 (xin actin-binding repeat containing 2)
- Myo7a (myosin VIIA)
- Limk1 (LIM domain kinase 1)
- Iqsec2 (IQ motif and Sec7 domain ArfGEF 2)
- Psd2 (pleckstrin and Sec7 domain containing 2)
- Strn (striatin)
- Cask (calcium/calmodulin dependent serine protein kinase)
- Nrxn2 (neurexin 2)
- Lama1 (laminin subunit alpha 1)

Genes annotated directly: located in, ISO (71):
- Abca7 (ATP binding cassette subfamily A member 7)
- Abcc1 (ATP binding cassette subfamily C member 1)
- Afdn (afadin, adherens junction formation factor)
- Ager (advanced glycosylation end product-specific receptor)
- Aqp4 (aquaporin 4)
- Arvcf (ARVCF, delta catenin family member)
- Bbln (bublin coiled coil protein)
- C8h11orf52 (similar to human chromosome 11 open reading frame 52)
- Ccdc85c (coiled-coil domain containing 85C)
- Cdh17 (cadherin 17)
- Cdh2 (cadherin 2)
- Cdh6 (cadherin 6)
- Cgn (cingulin)
- Cgnl1 (cingulin-like 1)
- Chrnb4 (cholinergic receptor nicotinic beta 4 subunit)
- Cldn11 (claudin 11)
- Cldn2 (claudin 2)
- Cldn7 (claudin 7)
- Cldn9 (claudin 9)
- Crb2 (crumbs cell polarity complex component 2)
- Cxadr (CXADR cell adhesion molecule)
- Dlg1 (discs large MAGUK scaffold protein 1)
- Dlg2 (discs large MAGUK scaffold protein 2)
- Dlg5 (discs large MAGUK scaffold protein 5)
- Dsg2 (desmoglein 2)
- Dtna (dystrobrevin, alpha)
- Egfr (epidermal growth factor receptor)
- Epb41l3 (erythrocyte membrane protein band 4.1-like 3)
- F11r (F11 receptor)
- Fat1 (FAT atypical cadherin 1)
- Fblim1 (filamin binding LIM protein 1)
- Gid8 (GID complex subunit 8 homolog)
- Gja1 (gap junction protein, alpha 1)
- Gjb3 (gap junction protein, beta 3)
- Gjb4 (gap junction protein, beta 4)
- Gjb6 (gap junction protein, beta 6)
- Hcar2 (hydroxycarboxylic acid receptor 2)
- Hnrnpl (heterogeneous nuclear ribonucleoprotein L)
- Hycc2 (hyccin PI4KA lipid kinase complex subunit 2)
- Irf2 (interferon regulatory factor 2)
- Jup (junction plakoglobin)
- Magi1 (membrane associated guanylate kinase, WW and PDZ domain containing 1)
- Magi3 (membrane associated guanylate kinase, WW and PDZ domain containing 3)
- Marveld2 (MARVEL domain containing 2)
- Micall1 (MICAL-like 1)
- Mpp7 (MAGUK p55 scaffold protein 7)
- Neu1 (neuraminidase 1)
- Nlgn3 (neuroligin 3)
- Ocln (occludin)
- Pard3 (par-3 family cell polarity regulator)
- Pard6a (par-6 family cell polarity regulator alpha)
- Patj (PATJ, crumbs cell polarity complex component)
- Pdpn (podoplanin)
- Pkp3 (plakophilin 3)
- Plekhg6 (pleckstrin homology and RhoGEF domain containing G6)
- Popdc1 (popeye domain cAMP effector 1)
- Ptprk (protein tyrosine phosphatase, receptor type, K)
- Rgs19 (regulator of G-protein signaling 19)
- Rtn4 (reticulon 4)
- Scrib (scribble planar cell polarity protein)
- Slc9a2 (solute carrier family 9 member A2)
- Slco4a1 (solute carrier organic anion transporter family, member 4a1)
- Slit3 (slit guidance ligand 3)
- Smagp (small cell adhesion glycoprotein)
- Src (SRC proto-oncogene, non-receptor tyrosine kinase)
- Tcaf2 (TRPM8 channel associated factor 2)
- Tiam1 (TIAM Rac1 associated GEF 1)
- Tjp1 (tight junction protein 1)
- Tjp2 (tight junction protein 2)
- Tp53bp2 (tumor protein p53 binding protein, 2)
- Yes1 (YES proto-oncogene 1, Src family tyrosine kinase)

Genes annotated directly: located in, IEA; ISO (51):
- Amot (angiomotin)
- Atp23 (ATP23 metallopeptidase and ATP synthase assembly factor homolog)
- Ccdc88c (coiled-coil and HOOK domain protein 88C)
- Cdh3 (cadherin 3)
- Cdh5 (cadherin 5)
- Clca2 (chloride channel accessory 2)
- Cldn19 (claudin 19)
- Cldn3 (claudin 3)
- Cpne3 (copine 3)
- Crb3 (crumbs cell polarity complex component 3)
- Ctnna1 (catenin alpha 1)
- Dmd (dystrophin)
- Dpep1 (dipeptidase 1)
- Dsc3 (desmocollin 3)
- Dsg1 (desmoglein 1)
- Dsg3 (desmoglein 3)
- Dsp (desmoplakin)
- Epb41l2 (erythrocyte membrane protein band 4.1-like 2)
- Epha2 (Eph receptor A2)
- Erbin (erbb2 interacting protein)
- Fermt1 (FERM domain containing kindlin 1)
- Fermt2 (FERM domain containing kindlin 2)
- Hmcn1 (hemicentin 1)
- Hmcn2 (hemicentin 2)
- Iqgap1 (IQ motif containing GTPase activating protein 1)
- Itgb4 (integrin subunit beta 4)
- Jcad (junctional cadherin 5 associated)
- Lnx1 (ligand of numb-protein X 1)
- Lpp (LIM domain containing preferred translocation partner in lipoma)
- Lsr (lipolysis stimulated lipoprotein receptor)
- Mfap3l (microfibril associated protein 3 like)
- Mlkl (mixed lineage kinase domain like pseudokinase)
- Nhs (NHS actin remodeling regulator)
- Nhsl3 (NHS like 3)
- P2rx4 (purinergic receptor P2X 4)
- Pak4 (p21 (RAC1) activated kinase 4)
- Pals1 (protein associated with LIN7 1, MAGUK p55 family member)
- Pard3b (par-3 family cell polarity regulator beta)
- Pcdh1 (protocadherin 1)
- Pcdh7 (protocadherin 7)
- Pkp4 (plakophilin 4)
- Plekha7 (pleckstrin homology domain containing A7)
- Ptprj (protein tyrosine phosphatase, receptor type, J)
- Slc16a1 (solute carrier family 16 member 1)
- Slc16a10 (solute carrier family 16 member 10)
- Slc2a12 (solute carrier family 2 member 12)
- Slc7a2 (solute carrier family 7 member 2)
- Tbc1d24 (TBC1 domain family, member 24)
- Tjp3 (tight junction protein 3)
- Vasp (vasodilator-stimulated phosphoprotein)
- Wdr1 (WD repeat domain 1)

Genes annotated directly: is active in, IBA (9):
- Sptbn2 (spectrin, beta, non-erythrocytic 2)
- Actn4 (actinin alpha 4)
- Eppk1 (epiplakin 1)
- Sptan1 (spectrin, alpha, non-erythrocytic 1)
- Spta1 (spectrin, alpha, erythrocytic 1)
- Sptbn4 (spectrin, beta, non-erythrocytic 4)
- Sptbn5 (spectrin, beta, non-erythrocytic 5)
- Actn3 (actinin alpha 3)
- Ptpn5 (protein tyrosine phosphatase, non-receptor type 5)

Genes annotated directly: located in, ISS; ISO (5):
Amotl2, Ctnnb1, Dlg4, Kcna1, Kdr
